Relations of Homo sapiens ENOX1 in MSigDB transcription factor motif sets, through Pathway Commons

ENOX1 has its expression controlled by FOXF2; GATA1; LMO2; MECOM; MYOD1; PITX2; RFX1; YY1; ZEB1.